Relations of Homo sapiens PES1 in curated interaction databases, through Pathway Commons

PES1 interacts with AATF (BioGRID) [PMID 31363146]; ACE2 (BioGRID) [PMID 36057605]; ADARB1 (BioGRID) [PMID 32433965]; AFF4 (IntAct/BioGRID) [PMID 28514442, 33961781]; AIM2 (IntAct/BioGRID) [PMID 25665578]; ANLN (BioGRID) [PMID 31586073]; AP3B1 (IntAct/BioGRID) [PMID 28514442, 33961781]; APEX1 (BioGRID) [PMID 34079125]; APP (BioGRID) [PMID 21244100]; ARK2N (IntAct/BioGRID) [PMID 28514442, 33961781]; ARL2 (BioGRID) [PMID 22863883]; ARRB1 (IntAct/BioGRID) [PMID 17353931]; ARRB2 (IntAct/BioGRID) [PMID 17353931]; ATXN1 (IntAct) [PMID 32814053]; AURKAIP1 (IntAct/BioGRID) [PMID 29568061]; BET1 (IntAct/BioGRID) [PMID 29568061]; BIRC3 (BioGRID) [PMID 30948266]; BLMH (BioGRID) [PMID 22863883]; BOP1 (IntAct/BioGRID/HPRD) [PMID 15225545, 16043514, 16738141, 17353269, 25825154, 26601951 and 3 more]; BRD2 (IntAct/BioGRID) [PMID 28514442, 33961781]; BRD4 (BioGRID) [PMID 30554943, 31239290, 32416067]; BRD7 (BioGRID) [PMID 30940648]; BRIX1 (BioGRID) [PMID 25825154, 26344197]; BRPF3 (IntAct/BioGRID) [PMID 30021884]; BUB3 (BioGRID) [PMID 25825154].
PES1 interacts with C1orf35 (BioGRID) [PMID 25825154]; CAND1 (IntAct/BioGRID) [PMID 21145461]; CAPRIN1 (IntAct/BioGRID) [PMID 30021884]; CASQ2 (IntAct/BioGRID) [PMID 26186194, 28514442, 33961781]; CAVIN1 (BioGRID) [PMID 35831314]; CCDC91 (IntAct/BioGRID) [PMID 28514442, 33961781]; CCNF (BioGRID) [PMID 33729478, 36114006]; CDC14B (IntAct/BioGRID) [PMID 27880917]; CDK7 (IntAct/BioGRID) [PMID 29568061]; CDK8 (IntAct/BioGRID) [PMID 29568061]; CEBPZ (BioGRID) [PMID 26344197]; CENPA (BioGRID) [PMID 34079125]; CENPB (IntAct/BioGRID) [PMID 28514442, 33961781]; CEP19 (IntAct/BioGRID) [PMID 30021884]; CFTR (IntAct) [PMID 36012204]; CGAS (BioGRID) [PMID 30471916]; CHD4 (BioGRID) [PMID 28977666]; CIT (BioGRID) [PMID 31586073]; CSNK2A1 (IntAct/BioGRID) [PMID 28514442, 32707033, 33961781, 35271311, 35831314]; CSNK2A2 (IntAct/BioGRID) [PMID 32707033, 35271311]; CUL3 (IntAct/BioGRID) [PMID 21145461]; CUL7 (BioGRID) [PMID 24711643]; CWC22 (IntAct/BioGRID) [PMID 28514442, 33961781]; CXXC1 (IntAct/BioGRID) [PMID 28514442, 33961781]; DCAF13 (BioGRID) [PMID 29499938].
PES1 interacts with DDRGK1 (BioGRID) [PMID 32807901]; DDX18 (BioGRID) [PMID 25825154]; DDX23 (BioGRID) [PMID 34079125]; DDX24 (BioGRID) [PMID 26344197]; DDX27 (IntAct/BioGRID) [PMID 25825154, 26344197, 28514442, 33961781]; DDX3X (BioGRID) [PMID 34445801]; DHX15 (BioGRID) [PMID 26344197]; DKC1 (BioGRID) [PMID 25825154]; DNAJB6 (BioGRID) [PMID 33957083]; DNAJC8 (BioGRID) [PMID 33957083]; DNAJC9 (BioGRID) [PMID 33957083]; DOT1L (BioGRID) [PMID 35850772]; DRG1 (BioGRID) [PMID 35271311]; EBNA1BP2 (BioGRID) [PMID 25825154, 26344197]; ELOA (BioGRID) [PMID 25825154]; EPHA1 (IntAct/BioGRID) [PMID 35384245]; ESF1 (BioGRID) [PMID 35831314]; ESR1 (IntAct/BioGRID) [PMID 31527615]; ESR2 (IntAct/BioGRID) [PMID 21182203, 29509190]; EZH2 (BioGRID) [PMID 27634302, 36517590]; FANCD2 (BioGRID) [PMID 31180492]; FBL (IntAct/BioGRID) [PMID 26344197, 29568061]; FBXW7 (BioGRID) [PMID 33658012]; FHIP1B (IntAct) [PMID 34882091]; FOXL2 (IntAct/BioGRID) [PMID 25609649].
PES1 interacts with FOXM1 (IntAct/BioGRID) [PMID 25609649]; FSCN1 (BioGRID) [PMID 31298480]; FTSJ3 (BioGRID) [PMID 26344197]; G3BP1 (IntAct/BioGRID) [PMID 25825154, 34901782]; GNL1 (BioGRID) [PMID 26344197]; GNL3 (BioGRID) [PMID 26344197]; GNL3L (BioGRID) [PMID 26344197]; GTPBP4 (BioGRID) [PMID 25825154, 26344197]; H2AC4 (BioGRID) [PMID 27248496]; H2AC8 (BioGRID) [PMID 27248496]; H3C1 (IntAct/BioGRID) [PMID 29568061, 36089195]; H3C10 (IntAct/BioGRID) [PMID 29568061, 36089195]; H3C11 (IntAct/BioGRID) [PMID 29568061, 36089195]; H3C12 (IntAct/BioGRID) [PMID 29568061, 36089195]; H3C2 (IntAct/BioGRID) [PMID 29568061, 36089195]; H3C3 (IntAct/BioGRID) [PMID 29568061, 36089195]; H3C4 (IntAct/BioGRID) [PMID 29568061, 36089195]; H3C6 (IntAct/BioGRID) [PMID 29568061, 36089195]; H3C7 (IntAct/BioGRID) [PMID 29568061, 36089195]; H3C8 (IntAct/BioGRID) [PMID 29568061, 36089195]; H4C1 (BioGRID) [PMID 27248496]; H4C11 (BioGRID) [PMID 27248496]; H4C12 (BioGRID) [PMID 27248496]; H4C13 (BioGRID) [PMID 27248496]; H4C14 (BioGRID) [PMID 27248496].
PES1 interacts with H4C15 (BioGRID) [PMID 27248496]; H4C16 (BioGRID) [PMID 27248496]; H4C2 (BioGRID) [PMID 27248496]; H4C3 (BioGRID) [PMID 27248496]; H4C4 (BioGRID) [PMID 27248496]; H4C5 (BioGRID) [PMID 27248496]; H4C6 (BioGRID) [PMID 27248496]; H4C8 (BioGRID) [PMID 27248496]; H4C9 (BioGRID) [PMID 27248496]; HABP4 (BioGRID) [PMID 28695742]; HDAC11 (IntAct/BioGRID) [PMID 23752268]; HTT (IntAct) [PMID 32814053]; IFI16 (IntAct/BioGRID) [PMID 25665578, 25693804, 31665637]; ILF3 (BioGRID) [PMID 29395067]; INPP5K (IntAct/BioGRID) [PMID 28514442, 33961781]; JUN (IntAct) [PMID 25609649]; KBTBD7 (IntAct/BioGRID) [PMID 28514442, 33961781]; KIF14 (BioGRID) [PMID 31586073]; KIF23 (BioGRID) [PMID 31586073]; KIF2A (BioGRID) [PMID 25825154]; KLF16 (IntAct/BioGRID) [PMID 35140242]; KLHL23 (IntAct/BioGRID) [PMID 28514442, 33961781]; KRR1 (BioGRID) [PMID 26344197, 33961781]; LARP7 (BioGRID) [PMID 26725010]; LMBR1L (BioGRID) [PMID 31073040].
PES1 interacts with LMNB1 (BioGRID) [PMID 35271311]; LRRK2 (IntAct) [PMID 31046837]; LYN (BioGRID) [PMID 34079125]; LZTFL1 (BioGRID) [PMID 22863883]; MAD2L2 (BioGRID) [PMID 30154076]; MAFB (BioGRID) [PMID 31822558]; MAGEA10 (IntAct/BioGRID) [PMID 26186194, 28514442, 33961781]; MAP1LC3B (BioGRID) [PMID 33545068]; MAST1 (IntAct/BioGRID) [PMID 32707033]; MEN1 (BioGRID) [PMID 35850772]; MKI67 (IntAct/BioGRID) [PMID 26949251]; MKRN1 (BioGRID) [PMID 32460013]; MLLT3 (IntAct/BioGRID) [PMID 28514442, 33961781]; MNDA (IntAct/BioGRID) [PMID 25665578]; MOV10 (BioGRID) [PMID 22658674]; MRTO4 (BioGRID) [PMID 25825154, 26344197]; MYBBP1A (BioGRID) [PMID 25825154]; MYC (BioGRID) [PMID 29467282, 30415952, 35013218, 36424410]; MYCN (BioGRID) [PMID 35013218]; MYH9 (BioGRID) [PMID 25825154]; MYLK2 (IntAct/BioGRID) [PMID 31980649]; NAA40 (BioGRID) [PMID 33916271]; NAF1 (IntAct/BioGRID) [PMID 28514442, 33961781]; NAP1L1 (BioGRID) [PMID 22939629, 26344197]; NAP1L4 (BioGRID) [PMID 22939629, 26344197].
PES1 interacts with NBR1 (BioGRID) [PMID 33545068]; NCL (BioGRID) [PMID 27049334]; NFX1 (BioGRID) [PMID 31059266]; NIFK (BioGRID) [PMID 26186194, 34079125]; NIP7 (BioGRID) [PMID 26344197]; NOC2L (BioGRID) [PMID 25825154, 26344197]; NOC3L (IntAct/BioGRID) [PMID 25825154, 26344197, 28514442, 33961781]; NOC4L (BioGRID) [PMID 22939629]; NOLC1 (BioGRID) [PMID 35831314]; NOP2 (BioGRID) [PMID 25825154, 26344197]; NOP56 (BioGRID) [PMID 26344197, 34079125]; NPM1 (BioGRID) [PMID 35271311]; NPM3 (BioGRID) [PMID 35271311]; NR2C2 (BioGRID) [PMID 30463901]; NSA2 (BioGRID) [PMID 26344197]; NTRK1 (BioGRID) [PMID 25921289]; NUPR1 (BioGRID) [PMID 32780723]; NVL (IntAct/BioGRID) [PMID 28514442, 33961781]; NXF1 (BioGRID) [PMID 22658674, 35271311]; OBSL1 (BioGRID) [PMID 24711643, 31343991]; ORC2 (BioGRID) [PMID 26344197]; PARP1 (BioGRID) [PMID 34079125]; PDIA3 (BioGRID) [PMID 25825154]; PFKFB3 (IntAct/BioGRID) [PMID 28514442, 33961781]; PHB1 (BioGRID) [PMID 27025967].
PES1 interacts with PLEKHA4 (BioGRID) [PMID 31091453]; PNN (IntAct/BioGRID) [PMID 28514442, 33961781]; POLR1G (BioGRID) [PMID 34079125]; POP1 (BioGRID) [PMID 25825154]; PPIL4 (IntAct/BioGRID) [PMID 28514442]; PRC1 (BioGRID) [PMID 31586073]; PRKN (BioGRID) [PMID 35256949, 35509820]; PRPF40A (BioGRID) [PMID 25825154]; PRR11 (BioGRID) [PMID 26186194]; PSMD10 (BioGRID) [PMID 25825154]; PUM3 (BioGRID) [PMID 26344197]; PWP1 (BioGRID) [PMID 26344197]; PYHIN1 (BioGRID) [PMID 28077445]; RAF1 (BioGRID) [PMID 36244648]; RANBP9 (BioGRID) [PMID 35833506]; RARA (BioGRID) [PMID 35271311]; RBM28 (BioGRID) [PMID 26344197]; RC3H1 (BioGRID) [PMID 30209976]; RC3H2 (BioGRID) [PMID 30209976]; RIOK1 (BioGRID) [PMID 21081503]; RNF113A (BioGRID) [PMID 35819319]; RNF2 (BioGRID) [PMID 24457600]; RNF4 (BioGRID) [PMID 29180619]; RNPS1 (IntAct/BioGRID) [PMID 28514442, 33961781]; RPF2 (BioGRID) [PMID 26344197].
PES1 interacts with RPL18A (BioGRID) [PMID 26344197]; RPL23 (BioGRID) [PMID 26344197]; RPL27 (BioGRID) [PMID 26344197]; RPL27A (BioGRID) [PMID 26344197]; RPL31 (BioGRID) [PMID 26344197, 34079125]; RPL36 (IntAct/BioGRID) [PMID 28514442]; RPL38 (BioGRID) [PMID 26344197]; RPL4 (BioGRID) [PMID 26344197]; RPL7 (BioGRID) [PMID 26344197]; RPL7A (BioGRID) [PMID 26344197]; RPL7L1 (IntAct/BioGRID) [PMID 25825154, 28514442, 33961781, 35271311]; RPL8 (BioGRID) [PMID 26344197]; RPS24 (BioGRID) [PMID 34079125]; RPS27A (BioGRID) [PMID 26344197]; RPS6 (IntAct/BioGRID) [PMID 29568061, 34079125]; RRBP1 (BioGRID) [PMID 25825154]; RRP12 (BioGRID) [PMID 25825154]; RRP1B (IntAct/BioGRID) [PMID 20926688, 25825154]; RRS1 (BioGRID) [PMID 25825154]; RYBP (IntAct/BioGRID) [PMID 34316702]; SART1 (BioGRID) [PMID 25825154]; SCARNA22 (BioGRID) [PMID 22751105]; SERBP1 (BioGRID) [PMID 28695742]; SETD1A (IntAct/BioGRID) [PMID 28514442, 33961781]; SIRT1 (BioGRID) [PMID 35831314].
PES1 interacts with SIRT7 (BioGRID) [PMID 22586326]; SLX4 (BioGRID) [PMID 37071664]; SNRNP70 (BioGRID) [PMID 29802200]; SNU13 (BioGRID) [PMID 26344197]; SOX2 (BioGRID) [PMID 34732716]; SRPK2 (IntAct/BioGRID) [PMID 32707033]; SRRM2 (IntAct/BioGRID) [PMID 28514442]; STAU1 (BioGRID) [PMID 30948266]; STIP1 (BioGRID) [PMID 33239621]; SUPT16H (BioGRID) [PMID 26344197]; SUZ12 (BioGRID) [PMID 27634302]; TCF7L2 (IntAct/BioGRID) [PMID 30833792]; TGOLN2 (BioGRID) [PMID 35696571]; TIPARP (BioGRID) [PMID 35439318]; TLK2 (IntAct) [PMID 33323470]; TLR9 (BioGRID) [PMID 30277474]; TNRC18 (IntAct/BioGRID) [PMID 28514442, 33961781]; TOP1 (BioGRID) [PMID 25825154]; TP53 (IntAct/BioGRID) [PMID 25609649]; TRIM23 (BioGRID) [PMID 34782005]; TRIM26 (IntAct/BioGRID) [PMID 28514442, 33961781]; TRIM28 (BioGRID) [PMID 29955894]; TRIM67 (BioGRID) [PMID 36215168]; UBA52 (BioGRID) [PMID 26344197]; UBB (BioGRID) [PMID 26344197].
PES1 interacts with UBC (BioGRID) [PMID 26344197]; UBE2O (BioGRID) [PMID 35831314]; UBTF (IntAct/BioGRID) [PMID 28514442, 33961781]; UFL1 (BioGRID) [PMID 32807901]; USP7 (BioGRID) [PMID 36243803]; UTP14A (BioGRID) [PMID 26344197, 35271311]; VCAM1 (IntAct) [PMID 22623428]; WDR12 (IntAct/BioGRID) [PMID 16043514, 16738141, 17353269, 25825154, 28514442, 30021884 and 2 more]; WDR55 (IntAct/BioGRID) [PMID 28514442, 33961781]; WWP2 (BioGRID) [PMID 31048545]; XPO6 (BioGRID) [PMID 35271311]; ZC3H18 (BioGRID) [PMID 29298432]; ZC3HAV1 (BioGRID) [PMID 25825154]; ZNF330 (BioGRID) [PMID 34079125]; ZRANB1 (BioGRID) [PMID 35944360].
PES1 is in a complex with BOP1 (IntAct/CORUM) [PMID 14681455, 16043514, 17353269, 24120868, 25825154]; DDX27 (CORUM) [PMID 25825154]; WDR12 (IntAct/CORUM) [PMID 14681455, 16043514, 17353269, 24120868, 25825154].